GO term: pigment cell differentiation
Species: Canis lupus familiaris
Database: Gene Ontology annotations
Description: The process in which a relatively unspecialized cell acquires the specialized features of a pigmented cell, such as a melanocyte.
Identifier: GO:0050931
Synonyms: chromatophore differentiation; pigmented cell differentiation
Parent terms: is a cell differentiation; part of developmental pigmentation
Child terms with annotated genes: melanocyte differentiation (10); pigment granule maturation (6); pigment cell development (2)
Aspect: biological process
Evidence codes: IEA electronic annotation

Genes annotated directly (1):
- CD63 (CD63 molecule): involved in, IEA

Further genes annotated to more specific terms (17):
A0A8I3S522, ADAMTS20, ADAMTS9, ANKRD27, BLOC1S3, BLOC1S5, CITED1, KIT, LRMDA, MITF, MREG, OCA2, OR51E2, RAB32, RAB38, SLC24A5, TYRP1
